# prostatic urethra

Organism: Mus musculus
Source: Alliance of Genome Resources curated wild-type expression
Aspect: anatomical structure

The prostatic urethra (PRUR) (TS:28-28) is the sub-region of the urethra of male where the prostate glands enter the urethra. Cranially joined to the bladder and caudally joined to the pelvic urethra of male. Comprised of epithelium (subdivided into 3 layers and into dorsal and ventral), mesenchymal layer (subdivided into lamina propria, muscularis mucosa, submucosa), muscle layer (subdivided into smooth muscle and rhabdosphincter) and adventitia. Also contains vasculature and nerve of prostatic urethra. The verumontanum (the raised portion of the dorsal epithelium of prostatic urethra where the ejaculatory duct orifices enter the urethra) is also part of the prostatic urethra.

Genes expressed here (24):
- Cd24a (CD24a antigen): (TS28, RNA in situ)
- Cdh1 (cadherin 1): (TS28, RNA in situ)
- Dnmt1 (DNA methyltransferase 1): (TS28, RNA in situ)
- Dnmt3a (DNA methyltransferase 3A): (TS28, RNA in situ)
- Dnmt3b (DNA methyltransferase 3B): (TS28, RNA in situ)
- Foxa1 (forkhead box A1): (TS28, immunohistochemistry) PMID:15567715
- Kdm1a (lysine (K)-specific demethylase 1A): (TS28, RNA in situ)
- Lef1 (lymphoid enhancer binding factor 1): (TS28, RNA in situ)
- Lrp5 (low density lipoprotein receptor-related protein 5): (TS28, RNA in situ)
- Rspo4 (R-spondin 4): (TS28, RNA in situ)
- Sprr1a (small proline-rich protein 1A): (TS28, RNA in situ)
- Srd5a2 (steroid 5 alpha-reductase 2): (TS28, RNA in situ)
- Wif1 (Wnt inhibitory factor 1): (TS28, RNA in situ)
- Wnt10a (WNT family member 10A): (TS28, RNA in situ)
- Wnt11 (WNT family member 11): (TS28, RNA in situ)
- Wnt2 (WNT family member 2): (TS28, RNA in situ)
- Wnt2b (wingless-type MMTV integration siteWNT): (TS28, RNA in situ)
- Wnt3a (WNT family member 3A): (TS28, RNA in situ)
- Wnt4 (WNT family member 4): (TS28, RNA in situ)
- Wnt5a (WNT family member 5A): (TS28, RNA in situ)
- Wnt5b (WNT family member 5B): (TS28, RNA in situ)
- Wnt6 (WNT family member 6): (TS28, RNA in situ)
- Wnt7b (WNT family member 7B): (TS28, RNA in situ)
- Wnt9a (WNT family member 9A): (TS28, RNA in situ)

Further genes annotated to more specific terms (4):
- Acta1 (actin alpha 1, skeletal muscle)
- Acta2 (actin alpha 2, smooth muscle, aorta)
- Igfbp6 (insulin-like growth factor binding protein 6)
- Trp63 (transformation related protein 63)

Identifier: EMAPA:30942
Parent terms: part of urethra of male
Child terms with annotated genes: epithelium of prostatic urethra (16); mesenchymal layer of prostatic urethra (15); muscle layer of prostatic urethra (9); vasculature of prostatic urethra (4); nerve of prostatic urethra (2)
